Gene list: PRKCZ
Species: Homo sapiens
Database: Harmonizome dataset Pathway Commons Protein-Protein Interactions
Description: protein kinase C, zeta. Protein kinase C (PKC) zeta is a member of the PKC family of serine/threonine kinases which are involved in a variety of cellular processes such as proliferation, differentiation and secretion. Unlike the classical PKC isoenzymes which are calcium-dependent, PKC zeta exhibits a kinase activity which is independent of calcium and diacylglycerol but not of phosphatidylserine. Furthermore, it is insensitive to typical PKC inhibitors and cannot be activated by phorbol ester. Unlike the classical PKC isoenzymes, it has only a single zinc finger module. These structural and biochemical properties indicate that the zeta subspecies is related to, but distinct from other isoenzymes of PKC. Alternative splicing results in multiple transcript variants encoding different isoforms. [provided by RefSeq, Jul 2008] (NCBI Entrez Gene Database, 5590)
Link: http://www.ncbi.nlm.nih.gov/gene/5590
Set type: interacting protein
Association: protein-protein associations from low-throughput or high-throughput protein-protein interaction data
Measurement: association by data aggregation

Genes (709):
SNRNP70, ERC1, RPL22, PLD2, RPL4, EIF5A, AFAP1, LCK, YBX1, GSK3B, ENO1, ACTB, HLA-B, RPS24, DDX1, PDPK1, TRPV2, GRWD1, DKC1, TRPV1, SPTAN1, NUMB, KRT14, TIMM50, PDRG1,
HNRNPDL, DHX57, SF3B1, CACNA2D2, ECT2, G3BP1, FKBP1B, PPIA, RHOA, STIM1, RHOQ, FLCN, HNRNPK, MBP, SNRPC, GNL3, KRT9, PRKDC, DDX24, LGALS3BP, PARD6B, IL2RG, CHAT, INS, NEDD4,
SEC23A, CLTC, NCOA3, TIMM13, SNRPD3, P2RX1, IL2RB, PPA1, COL14A1, PRDX2, GEM, NEK9, RAC1, HNRNPH3, ATP5F1A, RPL24, ITPR2, GAB3, UBA52, PIK3C2B, DNAAF10, CDC5L, MARCKS, ATG3, RPF2,
RASA1, CBR3, CACNB3, FGFR3, GRM5, GAR1, COL20A1, HNRNPAB, MYBBP1A, HTR3A, RPL8, KRT16, HSD17B10, DSP, TRIP10, TCP1, GTF2I, U2AF2, H2AZ2, NMT2, HSPA7, ARG1, ALB, RBM28, CD44,
SSB, CLIC2, LGMN, HP1BP3, RYR2, PLCG2, ADD1, HSPH1, SEC24C, RPL5, MATR3, TMEM160, TRPC4AP, SMPD2, TUFM, BAG5, KRT13, CASP7, CACNA1D, ACTBL2, RPL36, GRIN2C, POFUT2, TRAF2, SNRPG,
ATG7, RASA2, CSNK2B, PIAS4, PWP1, TLR4, GRAP, RASA4B, GSK3A, STK11, MPP2, SRSF1, SRSF3, CSTB, KEAP1, RPL10, HNRNPH2, KRT6C, RPL30, CASP8, DAP3, PLOD1, HSPA9, PIK3CG, NIPSNAP2,
YAE1, NCOA7, H1-2, HNRNPD, MAP2K5, HNRNPF, IPO5, ATP5F1B, DAPK3, VIM, IKBKB, CACNA2D3, KRT10, RCBTB1, CACNG4, DAZAP1, PIK3CB, NAP1L1, PAWR, TPCN1, STAT2, DDX17, HSPA4, PSME3, LLGL2,
TRA2A, PIK3C2A, ZC3H4, NIP7, RPL18A, IKBKG, EXOSC10, PLD1, PEBP4, KRT71, IGF2BP3, AQP9, KYAT3, MCOLN3, EXOSC1, YBX3, H1-10, HSP90B1, PDHB, CHD4, TSC1, SHC1, IRAK1, HAT1, HSPA5,
RRP1, TRPM2, GSTP1, KCNH2, CACNB4, RANBP6, SOS2, SHC2, AMPD1, RPS2, PIK3C3, HNRNPR, DHX9, MYH10, HADHB, MDH2, STBD1, SRSF10, RO60, PDLIM7, KBTBD6, GRSF1, ADD2, FYN, PRKCD,
TRPC5, SRSF5, EGF, HNRNPH1, CALR, ALDH3A2, CHRM3, NCF1, TAF15, H2AC4, PRKCSH, ADAP1, CLTCL1, SHC3, ATP2B4, RPL23, TSR2, ORAI1, RPL27, RPS9, LSM2, EWSR1, FUS, RPL14, CNGB1,
ADCY5, INSR, LYAR, F2RL2, CTPS1, NFKB1, DGAT2L7P, HSPA6, IARS1, RPL28, BAG4, RPL10L, COL6A3, YWHAZ, ITPR1, GAB1, MOV10, DMBT1, SLC39A1, BCAS2, TUBB1, RBMXL2, UTP14A, RPS16, CACNB2,
MTHFD1, HSPA1B, RPL18, PRG2, FRS2, RFC5, WDFY3, SPHK1, ERBB4, RPS17, PTBP1, CFL1, IL2, TBC1D15, HNRNPU, NUDT16L1, NXF1, PRKAA1, PCBP1, CATSPER2, RPS7, YWHAH, RRS1, RPL37A, GMPPA,
TRAP1, KRAS, C8orf33, RPS10, EIF4A1, RPS5, RPL3, PPP2R1A, TEFM, POLR1A, BRAF, AKT2, DENND5A, CTSA, SLC39A2, JAK3, TRDN, ATG4B, KRT1, CDC42, FGFR2, SLC25A3, VWF, FGFR1, AJUBA,
COA6, H1-1, PPP2CA, CACNA1A, FASN, TIAM1, ZC3HAV1L, STAT3, IRS4, DNAAF4, CATSPER4, PARD6A, RPL10A, HABP4, NSMAF, CCT2, KCNAB2, NREP, PTPN6, CPSF6, SRSF7, RPS14, TUBA1C, COL6A1, NFATC1,
SNRPD1, RPS25, PRH2, SMARCB1, DDX5, NIPSNAP1, BCKDHA, C18orf32, TXN, KRT24, TIAL1, MSH6, NR1H4, UBC, GABARAP, ARAF, YWHAB, DNAJB1, PRPF19, CACNB1, TRPV5, HNRNPA2B1, TRPC3, CACNA1B, PABPC1,
PEBP1, CPSF1, DAB2IP, SOS1, SLC25A6, LLGL1, SMPD3, U2AF1, ATP2B1, TBXA2R, IL4R, PIK3CD, RPL6, RYR3, PRKAG1, PUF60, RAD18, ROCK1, HPRT1, RPL19, WWC1, NUDC, RPL12, CBS, EEF1A2,
PSMC4, MTREX, CAD, AHCY, RPS8, HSP90AA2P, TRPC4, TRPC6, SUGT1, CHRM5, CASP6, GRB2, PABPC4, STAT6, PIK3R6, EGFR, VHL, TLR9, TRPM6, EIF6, SP1, CASP9, SPHK2, KBTBD7, ATP2B2,
PRKCQ, RPL15, LARP1, H1-5, SQSTM1, TUBB4B, PPP3CA, SSBP1, RPS15A, YTHDF2, H2BC21, HTR3D, RPS18, LRRK2, H2BC13, DUT, SNRPB, CACNG2, WDR77, STAT5B, XRCC5, GRIN2B, TRPM3, CATSPER1, NUP210,
ILF2, TRPC7, MAPK9, GLRX3, HNRNPA3, NUDT1, RPS6, SLC2A4, FAU, WBP2, CHRM1, TUBA4A, PRKCA, RPS20, RPLP2, MAPK10, PPP2R2B, CUL3, KRT5, DDX27, HSPA1L, CASP3, RPLP1, PIK3R5, TSR1,
CHRM2, HSP90AA1, PPP1R14A, HSD17B4, HACD3, TRPM1, XRN2, HADHA, RYR1, FEZ1, RPS3, NFKBIA, SNRPE, ZNF510, ERBB3, CHUK, RPL11, MARK2, RELA, EXOSC2, NFATC3, THOC6, GAPDH, EXOSC9, PLCG1,
PSMB1, ZNF71, HNRNPM, CATSPERB, PDXK, RPLP0, IL2RA, STAT1, MSH2, CNGA1, GAB2, TRPV6, PLA2G4A, HSP90AB1, DNAJA1, AKT1, YWHAQ, HSPE1, MAPK8, GPC4, PARD3, MAP2K1, SFPQ, RTCB, ATP1A2,
ENO2, RPL26L1, CATSPERD, RPS6KB1, SRRM2, SSR4, ITGB1, MTOR, GRIN1, SMPD1, YWHAE, ITGB7, EEF2, PIH1D1, PRDX3, H3-4, PTPN11, TRPM8, TRPV3, RPAP3, TRIM41, SRC, KHSRP, CHRM4, F11R,
MIF, NUP88, GRIN2A, HSDL2, COXFA4, IGF2BP2, C1QBP, CATSPER3, RICTOR, NFATC2, ATP2B3, ROCK2, DDB1, RPL21, CACNA1C, PRKCI, DDX21, RBM14, ELAVL1, IGF2BP1, AIFM1, BTK, RHOC, TRPM7, SNRNP200,
IRS1, MAPK3, ADAM17, DNAJC10, STAT4, DNAJA2, SLC25A5, KRT2, UNC80, MARK3, NUCLEOLIN, TRPV4, ITGAL, TOP1, RAF1, PSEN1, H1-0, EFTUD2, SEC23B, SNRPA, RPL7L1, HNRNPA0, GRB14, RPL13, DHX15,
PFN1, HTR3B, PDIA6, GPC6, SEC24A, STUB1, CATSPERG, EEF1A1, HRAS, SDHB, PIK3R1, SERBP1, DLG1, GRIN2D, YTHDC2, CKB, EEF1B2, PLRG1, TPCN2, PRDX1, RASAL2, NPM1, TUBB2A, RCN2, RNMT,
HSPD1, PARD6G, FBL, RPS23, MAPT, GRIN3A, XRCC6, GLA, MCOLN2, SRI, JAK1, RBBP4, YWHAG, AKT3, VMA22, RPS6KB2, PCBD1, RASA4, HNRNPC, BAX, SYNCRIP, NF1, TPI1, TUBB, TIA1,
EEF1G, FGFR4, PRDX4, FEZ2, HTR3C, TEX10, MCM3, PTEN, RPS4X, PIK3CA, FTSJ3, NUDT21, MAPK1, PPP1CC, RSL1D1, NOP2, STAT5A, HNRNPA1, EXOSC4, H4C6, ILF3, RPS13, SNRPD2, FNIP1, NKRF,
RBM39, RAB3GAP2, U2SURP, MCOLN1, RPL31, COL6A2, RPL23A, TRAF6, GABARAPL2, COL12A1, PRPF6, SLK, TRPC1, TRPA1, SF3B3, ERBB2, GFAP, SDHA, FADD, TNRC6B, HSPA8, KRT75, HNRNPL, SEC24B, ITPR3,
RPL7A, CNN3, ESR1, TFG, DHX30, BRIX1, DDX3X, ACACA, CACNA1E
